abnormal QRS complex
Mus musculus, Mouse Genome Informatics, Mammalian Phenotype annotations of single-gene genotypes

anomaly in the largest-amplitude portion of the ECG, caused by currents generated when the ventricles depolarize prior to their contraction

Identifier: MP:0003898
Parent terms: is a abnormal heart electrocardiography waveform feature
Child terms with annotated genes: prolonged QRS complex duration (73); shortened QRS complex duration (26); decreased QRS amplitude (7); fragmented QRS complex (1); abnormal Q wave (2); increased QRS amplitude (2)

Genes whose perturbation gives this phenotype (10):
- Ighmbp2 (immunoglobulin mu DNA binding protein 2): Ighmbp2<nmd-2J>/Ighmbp2<nmd-2J> PMID:15069027
- Mir1a-1 (microRNA 1a-1): Mir1a-1<tm1Dsr>/Mir1a-1<tm1Dsr> PMID:24252873
- Nkx2-5 (NK2 homeobox 5): Nkx2-5<tm2.1Mwc>/Nkx2-5<+> PMID:28352650
- Irx3 (Iroquois related homeobox 3): Irx3<tm1Hui>/Irx3<tm1Hui> PMID:21825130
- Dsg2 (desmoglein 2): Dsg2<em1Spin>/Dsg2<em1Spin> PMID:36268721; Dsg2<em1Spin>/Dsg2<+> PMID:36268721
- Gja5 (gap junction protein, alpha 5): Gja5<tm1Paul>/Gja5<tm1Paul> PMID:9501069
- Tbx3 (T-box 3): Tbx3<tm2.1Moon>/Tbx3<tm2.1Moon> PMID:22203979
- Idua (iduronidase, alpha-L): Idua<tm1Efn>/Idua<tm1Efn> PMID:15979918
- Smad7 (SMAD family member 7): Smad7<tm1.1Shou>/Smad7<tm1.1Shou> PMID:18952608
- Gaa (glucosidase, alpha, acid): Gaa<tm1Vdp>/Gaa<tm1Vdp> PMID:9384603

Further genes annotated to more specific terms (98):
Hopx, Vegfa, Thoc6, Acad11, Gde1, Pipox, Il25, Rangrf, Asxl2, Thra, Trmt1, Pcm1, Vcl, Nsun5, Mxd4, Lmna, Scn5a, Slc41a2, Smim20, Dmd, Kcnq1, Dsp, Plscr1, Mto1, Cyp27a1,
Pierce2, Xirp1, Foxp2, Pcdhb9, Atp1b1, Gja1, Eya3, Foxo3, Klf16, Zfp280d, Ttc29, Cap2, Rbm20, Npy2r, Fbxo42, Zc3h7b, Fastkd5, Enkd1, Homer2, Gba1, Gria2, Sgcd, Ssu2, Lep, Cpd,
Dll1, Park7, Mgrn1, Ino80, Fbrsl1, Svep1, Lemd2, Ecrg4, Setd2, Tcea2, Sccpdh, Tagln2, Prdm12, Rras, Tbx5, Psd3, Ing5, Eva1a, Usp35, Ntf5, Ggnbp2, Ldb3, Rbl1, Snx12, Ptp4a2,
Fam13b, Mir1a-2, Gatm, Col1a1, Plce1, Pitx2, Chrdl1, Hif1an, Nalf1, AB124611, Nos1ap, Scube3, Esrrg, Mylk3, Calm1, Nhs, Syne1, Gsk3a, Clcnkb, Srsf5, Elovl5, Dusp11, Fnip1
